PMC1782438__F2
Homo sapiens, Harmonizome dataset PFOCR Pathway Figure Associations 2023

Role of adaptors in T-cell signalling (Pathway Figure Optical Character Recognition, )

Study: PMC1782438
Link: https://pfocr.wikipathways.org/figures/PMC1782438__F2.html
Set type: pathway

Genes (8):
CD4, CDC42, FYN, GRB2, ITK, LAT, LCK, VASP
